Liddle syndrome
Homo sapiens, Enrichr library Jensen DISEASES

Set type: genes associated with a disease
Resource: http://diseases.jensenlab.org/

Genes (9):
- WWP2 (WW domain containing E3 ubiquitin protein ligase 2)
- UBE2K (ubiquitin conjugating enzyme E2 K)
- NEDD4 (NEDD4 E3 ubiquitin protein ligase)
- SCNN1D (sodium channel epithelial 1 subunit delta)
- UBE2S (ubiquitin conjugating enzyme E2 S)
- NEDD4L (NEDD4 like E3 ubiquitin protein ligase)
- UBE2E3 (ubiquitin conjugating enzyme E2 E3)
- NDFIP2 (Nedd4 family interacting protein 2)
- ASIC2 (acid sensing ion channel subunit 2)
